# Cough

Organism: Homo sapiens
Source: Rat Genome Database disease ontology annotations
Evidence codes: EXP inferred from experiment; IAGP association of genotype and phenotype; IDA direct assay; IEP expression pattern; IMP mutant phenotype; ISO sequence orthology

A sudden, audible expulsion of air from the lungs through a partially closed glottis, preceded by inhalation. It is a protective response that serves to clear the trachea, bronchi, and/or lungs of irritants and secretions, or to prevent aspiration of foreign materials into the lungs.

Genes annotated directly (34):
- ACE (angiotensin I converting enzyme): EXP from CTD PMID:12848919; IMP PMID:20364557
- AHDC1 (AT-hook DNA binding motif containing 1): IAGP from ClinVar PMID:28492532
- ATP1A2 (ATPase Na+/K+ transporting subunit alpha 2): IAGP from ClinVar PMID:16538223
- BDKRB2 (bradykinin receptor B2): IAGP PMID:10904024; IAGP PMID:12522467 | treatment, IAGP PMID:21052031
- CALCA (calcitonin related polypeptide alpha): treatment, ISO PMID:40206065
- CCDC39 (coiled-coil domain 39 molecular ruler complex subunit): IAGP from ClinVar PMID:16199547
- CDK13 (cyclin dependent kinase 13): IAGP from ClinVar PMID:25741868
- CFTR (CF transmembrane conductance regulator): IAGP from ClinVar PMID:10228103; IAGP from ClinVar PMID:16199547
- CLASP1 (cytoplasmic linker associated protein 1): susceptibility, IAGP PMID:28084903
- CPA1 (carboxypeptidase A1): IAGP from ClinVar PMID:23955596
- CSF2 (colony stimulating factor 2): treatment, IDA PMID:9525446
- CYBB (cytochrome b-245 beta chain): IAGP from ClinVar PMID:25741868
- DNAH11 (dynein axonemal heavy chain 11): IAGP from ClinVar PMID:25741868
- DNAJB13 (DnaJ heat shock protein family (Hsp40) member B13): IAGP from ClinVar PMID:25741868
- DOCK8 (dedicator of cytokinesis 8): IAGP from ClinVar PMID:25741868
- GCH1 (GTP cyclohydrolase 1): IAGP from ClinVar PMID:25741868
- GSTP1 (glutathione S-transferase pi 1): IAGP PMID:18447907
- IL5 (interleukin 5): treatment, IDA PMID:9525446
- KNG1 (kininogen 1): EXP from CTD PMID:22693178
- MME (membrane metalloendopeptidase): treatment, IAGP PMID:21052031
- NEK1 (NIMA related kinase 1): IAGP from ClinVar PMID:25741868
- NGF (nerve growth factor): treatment, ISO PMID:38224794
- ODAD3 (outer dynein arm docking complex subunit 3): IAGP from ClinVar PMID:25192045
- PTGER3 (prostaglandin E receptor 3): treatment, IAGP PMID:21052031
- PTGS2 (prostaglandin-endoperoxide synthase 2): IMP PMID:20696045
- RAB27A (RAB27A, member RAS oncogene family): IAGP from ClinVar PMID:10835631
- RFC1 (replication factor C subunit 1): IAGP from ClinVar PMID:25741868
- SFTPA1 (surfactant protein A1): susceptibility, IAGP PMID:17407567
- TAC1 (tachykinin precursor 1): treatment, ISO PMID:40206065
- TACR2 (tachykinin receptor 2): susceptibility, IAGP PMID:19583679
- TLR2 (toll like receptor 2): IEP PMID:21426732
- TNF (tumor necrosis factor): IEP PMID:10325899
- TRPA1 (transient receptor potential cation channel subfamily A member 1): EXP from CTD PMID:27545873 | treatment, ISO PMID:34099759; ISO PMID:38224794; ISO PMID:39306207; 1 more
- TRPV1 (transient receptor potential cation channel subfamily V member 1): EXP from CTD PMID:27545873 | treatment, ISO PMID:34099759; ISO PMID:38224794; ISO PMID:39306207

Shown not to apply (1):
- BDKRB2 : no association, IAGP PMID:11699055; IAGP PMID:19744011

Identifier: DOID:9007073
Synonyms: Coughs
Parent terms: is a Respiratory Signs and Symptoms; is a Respiration Disorders
Child terms with annotated genes: cerebellar ataxia, neuropathy, and vestibular areflexia syndrome (1)
